Gene group: Ectonucleoside triphosphate diphosphohydrolase family
Species: Homo sapiens
Database: HGNC gene groups
Description: References: PMID:18404480.
Identifier: HGNC group 1822

Members (8):
- ENTPD1 (ectonucleoside triphosphate diphosphohydrolase 1)
- ENTPD7 (ectonucleoside triphosphate diphosphohydrolase 7)
- ENTPD4 (ectonucleoside triphosphate diphosphohydrolase 4)
- ENTPD3 (ectonucleoside triphosphate diphosphohydrolase 3)
- ENTPD5 (ectonucleoside triphosphate diphosphohydrolase 5)
- ENTPD8 (ectonucleoside triphosphate diphosphohydrolase 8)
- ENTPD2 (ectonucleoside triphosphate diphosphohydrolase 2)
- ENTPD6 (ectonucleoside triphosphate diphosphohydrolase 6)
